# stomatitis

Organism: Homo sapiens
Source: Rat Genome Database disease ontology annotations
Evidence codes: EXP inferred from experiment; IAGP association of genotype and phenotype; IEP expression pattern; ISO sequence orthology

A mouth disease that is characterized by inflammation of the mouth and lips.

Genes annotated directly (7):
- AMN (amnion associated transmembrane protein): IAGP from ClinVar
- CAT (catalase): ISO PMID:10569634
- CSF3 (colony stimulating factor 3): EXP from CTD PMID:12085204
- CYB5A (cytochrome b5 type A): IEP PMID:10406239
- IFNA2 (interferon alpha 2): EXP from CTD PMID:9234591
- NBN (nibrin): EXP from CTD PMID:24594932
- XRCC1 (X-ray repair cross complementing 1): EXP from CTD PMID:24594932

Further genes annotated to more specific terms (63):
LBP, CAV1, APCS, KMT2A, PTGER3, VWF, EHMT2, DERL1, MTHFR, HLA-A, CFHR1, TNF, CUL4A, MIF, PSMC5, CUL1, C1QA, HLA-DQB1, ORM1, IL10, TGFB1, IKBKG, STAT4, IFNG, NOS2,
CRP, CLU, PROS1, COPS5, VPS13B, CELF2, EDN1, HSPD1, HLA-C, EP300, ALB, FAS, PTGIS, GSTM1, CFP, HFE, RBX1, TBX21, PARP1, ORM2, CTNNB1, NUCB1, MEFV, C1QC, FBXO6,
STAT2, RB1, HLA-B, RIPK3, NEDD4, NFKBIZ, LEP, IL12RB1, LRG1, MIR18A, VCP, ELMO1, PML

Identifier: DOID:9637
Synonyms: Oral Mucositides; Oral Mucositis; Oromucositides; Oromucositis; Stomatitides
Parent terms: is a mouth disease; is a lip disease
Child terms with annotated genes: Stevens-Johnson syndrome (47); Vesicular Stomatitis (3); aphthous stomatitis (15)
